GO term: PCNA-p21 complex
Species: Danio rerio
Database: Gene Ontology annotations
Description: A protein complex that contains the cyclin-dependent protein kinase inhibitor p21WAF1/CIP1 bound to PCNA; formation of the complex inhibits DNA replication.
Identifier: GO:0070557
Parent terms: is a nuclear protein-containing complex
Aspect: cellular component
Evidence codes: ISS sequence or structural similarity

Genes annotated directly (1):
- pcna (proliferating cell nuclear antigen): part of, ISS
